Gene list: PMC3728595-srep02327-s1.pdf-27-VDR VDR
Species: Homo sapiens
Database: Enrichr library Rummagene transcription factors
Study: PMC3728595
Set type: gene sets mined from supplementary tables of open-access papers
Resource: https://rummagene.com/

Genes (70):
- ABCB1 (ATP binding cassette subfamily B member 1)
- AQP3 (aquaporin 3 (Gill blood group))
- ARF1 (ARF GTPase 1)
- ARHGEF6 (Rac/Cdc42 guanine nucleotide exchange factor 6)
- ATP6AP2 (ATPase H+ transporting accessory protein 2)
- ATPAF1 (ATP synthase mitochondrial F1 complex assembly factor 1)
- CAST (calpastatin)
- CDK5RAP2 (CDK5 regulatory subunit associated protein 2)
- CEP97 (centrosomal protein 97)
- CERK (ceramide kinase)
- CHMP1B (charged multivesicular body protein 1B)
- CHMP7 (charged multivesicular body protein 7)
- CLCF1 (cardiotrophin like cytokine factor 1)
- COX6B1 (cytochrome c oxidase subunit 6B1)
- CXXC5 (CXXC finger protein 5)
- CYP2U1 (cytochrome P450 family 2 subfamily U member 1)
- DCLRE1A (DNA cross-link repair 1A)
- DELE1 (DAP3 binding cell death enhancer 1)
- DENND1C (DENN domain containing 1C)
- EIF2AK2 (eukaryotic translation initiation factor 2 alpha kinase 2)
- EZH2 (enhancer of zeste 2 polycomb repressive complex 2 subunit)
- FBRSL1 (fibrosin like 1)
- FGFR1 (fibroblast growth factor receptor 1)
- FYRD1 (FYRN and FYRC domains INO80 complex interactor 1)
- GATAD1 (GATA zinc finger domain containing 1)
- GCA (grancalcin)
- GOLPH3 (golgi phosphoprotein 3)
- GPR137B (G protein-coupled receptor 137B)
- GRAP2 (GRB2 related adaptor protein 2)
- GSTM2 (glutathione S-transferase mu 2)
- INTS9 (integrator complex subunit 9)
- KCP (kielin cysteine rich BMP regulator)
- KLF8 (KLF transcription factor 8)
- L3HYPDH (trans-L-3-hydroxyproline dehydratase)
- LGALS9 (galectin 9)
- LGALS9B (galectin 9B)
- LGALS9C (galectin 9C)
- MBNL3 (muscleblind like splicing regulator 3)
- MED23 (mediator complex subunit 23)
- NBEAL2 (neurobeachin like 2)
- NUAK2 (NUAK family kinase 2)
- NUF2 (NUF2 component of NDC80 kinetochore complex)
- PACSIN2 (protein kinase C and casein kinase substrate in neurons 2)
- PCGF3 (polycomb group ring finger 3)
- PCNX2 (pecanex 2)
- PDCL3 (phosducin like 3)
- PGAP3 (post-GPI attachment to proteins phospholipase 3)
- POMP (proteasome maturation protein)
- PPP1R14A (protein phosphatase 1 regulatory inhibitor subunit 14A)
- PRDX1 (peroxiredoxin 1)
- PSMD11 (proteasome 26S subunit, non-ATPase 11)
- RECK (reversion inducing cysteine rich protein with kazal motifs)
- RELT (RELT TNF receptor)
- RNF135 (ring finger protein 135)
- SELL (selectin L)
- SLAIN2 (SLAIN family member 2)
- SNED1 (sushi, nidogen and EGF like domains 1)
- SOX12 (SRY-box transcription factor 12)
- SSBP2 (single stranded DNA binding protein 2)
- SYTL1 (synaptotagmin like 1)
- TPP2 (tripeptidyl peptidase 2)
- TRIM56 (tripartite motif containing 56)
- UBE2E1 (ubiquitin conjugating enzyme E2 E1)
- UBXN1 (UBX domain protein 1)
- UCHL1 (ubiquitin C-terminal hydrolase L1)
- WRNIP1 (WRN helicase interacting protein 1)
- ZNF395 (zinc finger protein 395)
- ZNF512 (zinc finger protein 512)
- ZNF593 (zinc finger protein 593)
- ZYX (zyxin)
